# mitogen

Organism: Homo sapiens
Source: Harmonizome dataset GeneRIF Biological Term Annotations
Set type: biological term
Association: gene-biological term associations from literature-supported statements describing functions of genes
Measurement: association by literature curation

A chemical substance that encourages a cell to commence cell division, triggering mitosis. (Chemical Entities of Biological Interest Ontology, CHEBI_52290)

Genes (74):
ABCB5, ADCYAP1, ATG101, ATG7, BAX, C3, CCND1, CD274, CDK5, CSNK2B, CXCL10, CYP24A1, DUSP4, EGF, EGFR, EGR1, EPHA2, ERRFI1, ESR1, FGF2, FGF7, FGFR1, FLT1, FOXO1, FOXO3,
GAS6, GNAQ, GRN, HBEGF, HDGF, HPSE, HTT, ID1, IFNG, IGF1, IGFBP3, IL18, IL1B, IL6, LACRT, LMNB1, MAP2K1, MAP3K11, MAP3K20, MAPK1, MAPK14, MAPK3, MIR107, MIR15A, MTOR,
NCR2, NFKB1, NOTCH1, PAPPA, PELI2, PIK3CA, POSTN, PRKCA, PRSS1, RB1, RHOC, RPS6KA5, RPS6KB1, SDC1, SPRY2, TERT, TNF, TNFRSF11A, TNFRSF4, TNFRSF9, TNFSF9, TSC2, VEGFA, ZMYM2
